TAF6 (Homo sapiens): relations recorded in curated interaction databases

TAF6 interacts with ACBD3 (BioGRID) [PMID 35831314]; ACTC1 (BioGRID) [PMID 30890647]; ACTL6A (BioGRID) [PMID 35831314]; ACTN1 (BioGRID) [PMID 35831314]; AHCYL1 (BioGRID) [PMID 35831314]; AHR (BIND/BioGRID) [PMID 15641800]; AK6 (HPRD) [PMID 7597030, 9045704, 11406595, 11564863, 12601814]; APP (BioGRID) [PMID 21244100, 21832049]; ASF1B (BioGRID) [PMID 35831314]; ASH2L (BioGRID) [PMID 35831314]; ATG16L1 (BioGRID) [PMID 30196744]; ATP6V1B2 (BioGRID) [PMID 35831314]; BANP (IntAct/BioGRID) [PMID 32296183]; BOD1L1 (IntAct/BioGRID) [PMID 26496610]; BRD2 (BioGRID) [PMID 30554943, 31753913]; BRD3 (BioGRID) [PMID 30554943, 31753913]; BRD4 (BioGRID) [PMID 30554943, 32416067]; BRDT (BioGRID) [PMID 30554943]; BTG3 (IntAct) [PMID 35914814]; BZW1 (BioGRID) [PMID 35831314]; CAD (BioGRID) [PMID 35831314]; CAVIN1 (BioGRID) [PMID 35831314]; CCNA2 (IntAct/BioGRID) [PMID 26496610]; CDC26 (BioGRID) [PMID 26344197]; CDK7 (IntAct/BioGRID) [PMID 29568061].
TAF6 interacts with CHD3 (BioGRID) [PMID 12453419]; CHD4 (BioGRID) [PMID 32744500]; CHM (BioGRID) [PMID 35831314]; CHMP5 (BioGRID) [PMID 35831314]; CIITA (HPRD) [PMID 9177216]; CIT (BioGRID) [PMID 31586073]; COPB1 (BioGRID) [PMID 35831314]; CORO1B (BioGRID) [PMID 35831314]; CORO1C (BioGRID) [PMID 35831314]; CSE1L (BioGRID) [PMID 35831314]; DCTN2 (BioGRID) [PMID 35831314]; DDX46 (BioGRID) [PMID 35831314]; DKC1 (BioGRID) [PMID 35831314]; DLST (BioGRID) [PMID 35831314]; DYNC1I2 (BioGRID) [PMID 35831314]; DYNC1LI1 (BioGRID) [PMID 35831314]; DYRK2 (IntAct/BioGRID) [PMID 32707033]; EEF1A2 (BioGRID) [PMID 35831314]; EEF1G (BioGRID) [PMID 35831314]; EFTUD2 (BioGRID) [PMID 35831314]; EIF3I (BioGRID) [PMID 35831314]; ELF1 (IntAct/BioGRID) [PMID 35140242]; ELF2 (IntAct/BioGRID) [PMID 35140242]; ELF4 (IntAct/BioGRID) [PMID 35140242]; ELK3 (IntAct/BioGRID) [PMID 35140242].
TAF6 interacts with EN1 (IntAct/BioGRID) [PMID 35140242]; EP300 (BioGRID) [PMID 33742100]; ERCC1 (BioGRID) [PMID 22323595]; ESR1 (IntAct/BioGRID) [PMID 31527615]; ETS1 (IntAct/BioGRID) [PMID 35140242]; FEV (IntAct/BioGRID) [PMID 35140242]; FTH1 (BioGRID) [PMID 35831314]; GNB1 (BioGRID) [PMID 35831314]; GNS (BioGRID) [PMID 35831314]; GOLGA3 (BioGRID) [PMID 35831314]; GOLGA4 (BioGRID) [PMID 35831314]; GTF2A1 (BioGRID) [PMID 17643375]; GTF2E1 (BioGRID/HPRD) [PMID 7667268, 7926747]; GTF2F1 (BioGRID) [PMID 35831314]; H2AC4 (BioGRID) [PMID 27248496]; H2AC8 (BioGRID) [PMID 27248496]; H2AZ2 (BioGRID) [PMID 35831314]; H2BC3 (BioGRID) [PMID 27248496]; H3-3A (IntAct) [PMID 20953165]; H3-3B (IntAct) [PMID 20953165]; H3-4 (BioGRID) [PMID 17884155, 20850016, 20953165]; H3C1 (IntAct/BioGRID) [PMID 29568061]; H3C10 (IntAct/BioGRID) [PMID 29568061]; H3C11 (IntAct/BioGRID) [PMID 29568061]; H3C12 (IntAct/BioGRID) [PMID 29568061].
TAF6 interacts with H3C2 (IntAct/BioGRID) [PMID 29568061]; H3C3 (IntAct/BioGRID) [PMID 29568061]; H3C4 (IntAct/BioGRID) [PMID 29568061]; H3C6 (IntAct/BioGRID) [PMID 29568061]; H3C7 (IntAct/BioGRID) [PMID 29568061]; H3C8 (IntAct/BioGRID) [PMID 29568061]; H4C1 (BioGRID) [PMID 27248496, 30804502]; H4C11 (BioGRID) [PMID 27248496, 30804502]; H4C12 (BioGRID) [PMID 27248496, 30804502]; H4C13 (BioGRID) [PMID 27248496, 30804502]; H4C14 (BioGRID) [PMID 27248496, 30804502]; H4C15 (BioGRID) [PMID 27248496, 30804502]; H4C16 (BioGRID) [PMID 27248496, 30804502]; H4C2 (BioGRID) [PMID 27248496, 30804502]; H4C3 (BioGRID) [PMID 27248496, 30804502]; H4C4 (BioGRID) [PMID 27248496, 30804502]; H4C5 (BioGRID) [PMID 27248496, 30804502]; H4C6 (BioGRID) [PMID 27248496, 30804502]; H4C8 (BioGRID) [PMID 27248496, 30804502]; H4C9 (BioGRID) [PMID 27248496, 30804502]; HCFC1 (BioGRID) [PMID 35831314]; HDAC1 (BioGRID) [PMID 12453419, 35831314]; HDAC2 (BioGRID) [PMID 12453419, 35831314]; HMGCS1 (BioGRID) [PMID 35831314]; HNF4A (BIND/IntAct/BioGRID) [PMID 9792714, 14988562, 35140242].
TAF6 interacts with HSPA4 (BioGRID) [PMID 35831314]; HSPB1 (BioGRID) [PMID 35831314]; IKZF1 (BioGRID) [PMID 35583604]; IKZF3 (BioGRID) [PMID 35583604]; IPO4 (BioGRID) [PMID 35831314]; IQGAP1 (BioGRID) [PMID 35831314]; KAT2A (BioGRID/HPRD) [PMID 11406595, 20946988]; KAT2B (HPRD) [PMID 11564863, 12601814]; KDM1A (BioGRID) [PMID 35831314]; KLF12 (IntAct/BioGRID) [PMID 35140242]; KLF15 (IntAct/BioGRID) [PMID 35140242]; KLF16 (IntAct/BioGRID) [PMID 35140242]; KLF8 (IntAct/BioGRID) [PMID 35140242]; KMT2A (BioGRID) [PMID 12453419, 22939629]; LONP1 (BioGRID) [PMID 35831314]; LRRFIP1 (BioGRID) [PMID 35831314]; LUC7L2 (BioGRID) [PMID 35831314]; MAGEA9 (BioGRID) [PMID 33961781]; MAGEA9B (BioGRID) [PMID 33961781]; MAPK3 (IntAct/BioGRID) [PMID 26496610]; MARCKSL1 (BioGRID) [PMID 35831314]; MAX (BioGRID) [PMID 35831314]; MBD3 (BioGRID) [PMID 12453419, 35831314]; MCCC2 (BioGRID) [PMID 35831314]; MCM3 (BioGRID) [PMID 35831314].
TAF6 interacts with MCM7 (BioGRID) [PMID 35831314]; MED26 (IntAct/BioGRID) [PMID 21729782]; MKI67 (IntAct/BioGRID) [PMID 26949251]; MOB4 (BioGRID) [PMID 35831314]; MOSPD2 (IntAct) [PMID 29858488]; MTA2 (BioGRID) [PMID 35831314]; MYH14 (BioGRID) [PMID 35831314]; MYL12A (BioGRID) [PMID 35831314]; MYL6 (BioGRID) [PMID 35831314]; MYO6 (BioGRID) [PMID 35831314]; MYOD1 (IntAct/BioGRID) [PMID 35140242]; NAA40 (BioGRID) [PMID 33916271]; NAPA (BioGRID) [PMID 35831314]; NCBP1 (BioGRID) [PMID 35831314]; NCOR1 (BioGRID) [PMID 9611234]; NFIX (IntAct/BioGRID) [PMID 35140242]; NFYA (BioGRID) [PMID 11689552]; NFYB (BioGRID) [PMID 11689552]; NFYC (IntAct/BioGRID) [PMID 11689552, 35140242]; NHLH1 (IntAct/BioGRID) [PMID 35140242]; NMT1 (BioGRID) [PMID 35831314]; NOLC1 (BioGRID) [PMID 35831314]; NR1D2 (BioGRID) [PMID 9611234]; NR2C2 (BioGRID) [PMID 30463901]; NRBP1 (BioGRID) [PMID 35831314].
TAF6 interacts with NTRK1 (BioGRID) [PMID 25921289]; NUP43 (BioGRID) [PMID 37689310]; OGA (BioGRID) [PMID 35831314]; PARD6B (BioGRID) [PMID 35831314]; PAX6 (IntAct/BioGRID) [PMID 35140242]; PHAX (BioGRID) [PMID 35831314]; PHIP (BioGRID) [PMID 31753913]; PIH1D2 (IntAct/BioGRID) [PMID 32296183]; PML (BioGRID) [PMID 34795231]; POLE3 (BioGRID) [PMID 35831314]; PPP1R21 (IntAct/BioGRID) [PMID 26496610]; PPP2R2A (BioGRID) [PMID 35831314]; PRKCI (BioGRID) [PMID 35831314]; PRMT1 (BioGRID) [PMID 35831314]; PRMT3 (BioGRID) [PMID 35831314]; PRPF4 (BioGRID) [PMID 35831314]; PSMA5 (BioGRID) [PMID 35831314]; PSMD2 (BioGRID) [PMID 35831314]; PSMD4 (BioGRID) [PMID 35831314]; PURA (BioGRID) [PMID 35831314]; PURB (BioGRID) [PMID 35831314]; RABGAP1 (BioGRID) [PMID 35831314]; RABGGTB (BioGRID) [PMID 35831314]; RAN (BioGRID) [PMID 12453419, 35831314]; RBBP4 (BioGRID) [PMID 12453419, 35831314].
TAF6 interacts with RBBP5 (BioGRID) [PMID 35831314]; RBBP7 (BioGRID) [PMID 12453419, 35831314]; RBM8A (BioGRID) [PMID 35831314]; RELA (BioGRID/HPRD) [PMID 9584164]; RFC4 (IntAct/BioGRID) [PMID 28514442]; RNF113A (BioGRID) [PMID 35819319]; RNPS1 (BioGRID) [PMID 33961781]; RPL29 (BioGRID) [PMID 35831314]; RUVBL1 (BioGRID) [PMID 35831314]; RUVBL2 (BioGRID) [PMID 35831314]; SAFB (BioGRID) [PMID 35831314]; SAP30 (BioGRID) [PMID 12453419, 35831314]; SART1 (BioGRID) [PMID 35831314]; SCRN1 (BioGRID) [PMID 35831314]; SCYL1 (BioGRID) [PMID 35831314]; SETD1A (BioGRID) [PMID 35831314]; SETD7 (BioGRID) [PMID 15099517]; SF3B3 (BioGRID/HPRD) [PMID 11406595, 12601814, 35831314]; SH3KBP1 (BioGRID/HPRD) [PMID 12829691]; SIN3A (BioGRID) [PMID 12453419, 35831314]; SMAD1 (BioGRID) [PMID 27703004]; SMAD2 (BioGRID) [PMID 27703004]; SMARCA2 (BioGRID) [PMID 12453419]; SMARCA5 (BioGRID) [PMID 35831314]; SMARCB1 (BioGRID) [PMID 12453419, 35831314].
TAF6 interacts with SMARCC1 (BioGRID) [PMID 12453419, 35831314]; SMARCC2 (BioGRID) [PMID 12453419, 35831314]; SNRPD3 (BioGRID) [PMID 35831314]; SOX5 (BioGRID) [PMID 23884650]; SP100 (BioGRID) [PMID 31753913]; SPAG9 (BioGRID) [PMID 35831314]; SPATA25 (BioGRID) [PMID 33961781]; SRRT (BioGRID) [PMID 35831314]; STAT1 (BioGRID) [PMID 35831314]; STRAP (BioGRID) [PMID 35831314]; SUPT3H (HPRD) [PMID 11406595, 11564863, 12601814]; SUPT5H (BioGRID) [PMID 26344197]; TADA3 (HPRD) [PMID 11406595]; TAF1 (DIP/BioGRID/HPRD) [PMID 7667268, 11564863, 12453419, 22939629, 23292512, 26344197 and 2 more]; TAF10 (IntAct/DIP/BioGRID/HPRD) [PMID 9603525, 11406595, 12601814, 14580349, 15099517, 17375202 and 4 more]; TAF11 (DIP/BioGRID/HPRD) [PMID 14580349, 23292512, 29111974]; TAF12 (IntAct/DIP/BioGRID/HPRD) [PMID 9133630, 9603525, 11406595, 11564863, 12601814, 14580349 and 3 more]; TAF13 (DIP/BioGRID) [PMID 17643375, 23292512]; TAF15 (BioGRID) [PMID 35831314]; TAF1L (BioGRID) [PMID 22939629]; TAF2 (BioGRID/HPRD) [PMID 11406595, 11564863, 12601814, 14580349, 22939629]; TAF3 (DIP/BioGRID) [PMID 22939629, 23292512, 26344197, 33961781]; TAF4 (IntAct/DIP/BioGRID/HPRD) [PMID 9603525, 11406595, 11564863, 12601814, 14580349, 22939629 and 2 more]; TAF5 (IntAct/DIP/BioGRID/HPRD) [PMID 9045704, 9603525, 10523658, 11406595, 11564863, 12601814 and 5 more]; TAF5L (HPRD) [PMID 11406595, 12601814].
TAF6 interacts with TAF6L (HPRD) [PMID 11406595, 12601814]; TAF7 (IntAct/DIP/BioGRID/HPRD) [PMID 9603525, 11564863, 14580349, 22939629, 23292512, 29111974 and 1 more]; TAF7L (IntAct/BioGRID) [PMID 28514442, 33961781]; TAF8 (IntAct/DIP/BioGRID/HPRD) [PMID 14580349, 17375202, 23292512, 26186194, 28514442, 33961781]; TAF9 (BIND/IntAct/DIP/BioGRID/HPRD) [PMID 7597030, 9045704, 9611234, 11406595, 11564863, 12453419 and 7 more]; TAF9B (BioGRID) [PMID 15899866, 22939629, 26344197]; TBP (IntAct/DIP/BioGRID/HPRD) [PMID 7680771, 8858156, 9153318, 9311784, 9603525, 9674425 and 11 more]; TBPL1 (BioGRID) [PMID 17643375]; TCEA1 (BioGRID) [PMID 35831314]; TERF2IP (BioGRID) [PMID 34079125]; TIPARP (BioGRID) [PMID 35439318]; TIPRL (BioGRID) [PMID 35831314]; TP53 (DIP/BioGRID) [PMID 7809597, 20096117, 35831314]; TPD52L2 (BioGRID) [PMID 35831314]; TPM2 (BioGRID) [PMID 35831314]; TPM3 (BioGRID) [PMID 35831314]; TRIM67 (BioGRID) [PMID 36215168]; TRRAP (BioGRID/HPRD) [PMID 11406595, 11564863, 12601814, 15870280]; TSN (BioGRID) [PMID 35831314]; TTC4 (BioGRID) [PMID 35831314]; TUBB4B (BioGRID) [PMID 35831314]; TXNL1 (BioGRID) [PMID 35831314]; USF1 (BioGRID) [PMID 17846119, 21653943]; USP37 (BioGRID) [PMID 26299517]; VIM (BioGRID) [PMID 35831314].
TAF6 interacts with WASHC2A (BioGRID) [PMID 35831314]; WDR5 (IntAct/BioGRID) [PMID 15960975, 35831314]; WNK1 (BioGRID) [PMID 35831314]; XPOT (BioGRID) [PMID 35831314]; YBX3 (BioGRID) [PMID 35831314]; YY1 (IntAct/BioGRID) [PMID 35140242]; ZCCHC10 (BioGRID) [PMID 33961781]; ZRANB1 (BioGRID) [PMID 35944360].
TAF6 is affected by zinc atom (IntAct) [PMID 9603525, 10373431, 10591645, 11406595, 14681455, 15115762 and 2 more].
TAF6 is in a complex with ASH2L (CORUM) [PMID 15960975]; ATXN7 (IntAct/CORUM) [PMID 9603525, 10373431, 10591645, 11406595, 12601814, 14681455 and 4 more]; ATXN7L3 (IntAct) [PMID 9603525, 10373431, 10591645, 11406595, 14681455, 15115762 and 2 more]; C17orf49 (CORUM) [PMID 15960975]; CHD3 (CORUM) [PMID 12453419]; CHD8 (CORUM) [PMID 15960975]; CPSF2 (CORUM) [PMID 12453419]; E2F6 (CORUM) [PMID 15960975]; EFTUD2 (CORUM) [PMID 12453419]; ENY2 (IntAct) [PMID 9603525, 10373431, 10591645, 11406595, 14681455, 15115762 and 2 more]; GTF2A1 (CORUM) [PMID 2247058]; GTF2A2 (CORUM) [PMID 2247058]; GTF2B (CORUM) [PMID 2247058]; HCFC1 (CORUM) [PMID 15960975]; HDAC1 (CORUM) [PMID 12453419]; HDAC2 (CORUM) [PMID 12453419]; HSPA4 (CORUM) [PMID 15960975]; INO80C (CORUM) [PMID 15960975]; KANSL1 (CORUM) [PMID 15960975]; KAT2A (IntAct/CORUM) [PMID 9603525, 10373431, 10591645, 11406595, 12601814, 14681455 and 4 more]; KAT8 (CORUM) [PMID 15960975]; KDM1A (CORUM) [PMID 12453419]; KMT2A (CORUM) [PMID 12453419, 15960975]; KMT2D (CORUM) [PMID 15960975]; LAS1L (CORUM) [PMID 15960975].
TAF6 is in a complex with MBD3 (CORUM) [PMID 12453419]; MCRS1 (CORUM) [PMID 15960975]; MGAM (CORUM) [PMID 15960975]; MTA2 (CORUM) [PMID 12453419]; PELP1 (CORUM) [PMID 15960975]; PHF20 (CORUM) [PMID 15960975]; PRPF31 (CORUM) [PMID 15960975]; RAN (CORUM) [PMID 12453419]; RBBP4 (CORUM) [PMID 12453419]; RBBP5 (CORUM) [PMID 12453419, 15960975]; RBBP7 (CORUM) [PMID 12453419]; RNF2 (CORUM) [PMID 15960975]; RUVBL1 (CORUM) [PMID 15960975]; SAP18 (CORUM) [PMID 12453419]; SAP30 (CORUM) [PMID 12453419]; SENP3 (CORUM) [PMID 15960975]; SETD1A (CORUM) [PMID 15960975]; SF3B3 (CORUM) [PMID 9603525, 10373431, 10591645, 12601814, 15115762, 15899866]; SIN3A (CORUM) [PMID 12453419]; SMARCA2 (CORUM) [PMID 12453419]; SMARCA5 (CORUM) [PMID 12453419]; SMARCB1 (CORUM) [PMID 12453419]; SMARCC1 (CORUM) [PMID 12453419]; SMARCC2 (CORUM) [PMID 12453419]; SUPT3H (IntAct/CORUM) [PMID 9603525, 10373431, 10591645, 11406595, 12601814, 14681455 and 4 more].
TAF6 is in a complex with SYMPK (CORUM) [PMID 12453419]; TADA3 (IntAct/CORUM) [PMID 9603525, 10373431, 10591645, 11406595, 12601814, 14681455 and 4 more]; TAF1 (IntAct/CORUM) [PMID 2247058, 7729427, 8663456, 8858156, 8890175, 9603525 and 16 more]; TAF10 (IntAct/CORUM) [PMID 2247058, 7729427, 8663456, 8858156, 8890175, 9603525 and 19 more]; TAF11 (IntAct/CORUM) [PMID 2247058, 7729427, 8663456, 8858156, 8890175, 9045704 and 15 more]; TAF12 (IntAct/CORUM) [PMID 2247058, 7729427, 8663456, 8858156, 8890175, 9603525 and 20 more]; TAF13 (IntAct/CORUM) [PMID 2247058, 7729427, 8858156, 8890175, 9603525, 9695952 and 11 more]; TAF15 (CORUM) [PMID 8890175]; TAF2 (IntAct/CORUM) [PMID 2247058, 9603525, 9695952, 9836642, 10373431, 10591645 and 16 more]; TAF3 (IntAct/CORUM) [PMID 2247058, 9695952, 12237304, 14681455, 16531235, 19308322 and 5 more]; TAF4 (IntAct/CORUM) [PMID 2247058, 7729427, 8663456, 8858156, 8890175, 9603525 and 21 more]; TAF4B (IntAct/CORUM) [PMID 8858156, 9695952, 12237304, 14681455, 16531235, 19308322 and 5 more]; TAF5 (IntAct/CORUM) [PMID 2247058, 7729427, 8663456, 8858156, 8890175, 9045704 and 21 more]; TAF5L (IntAct/CORUM) [PMID 9603525, 10373431, 10591645, 11406595, 12601814, 14681455 and 4 more]; TAF6L (CORUM) [PMID 9603525, 10373431, 10591645, 12601814, 15115762, 15899866]; TAF7 (IntAct/CORUM) [PMID 2247058, 7729427, 8663456, 8858156, 8890175, 9603525 and 19 more]; TAF8 (IntAct) [PMID 9695952, 12237304, 14681455, 16531235, 19308322, 23292512 and 4 more]; TAF9 (IntAct/CORUM) [PMID 2247058, 7729427, 8663456, 8858156, 8890175, 9045704 and 23 more]; TAF9B (CORUM) [PMID 15899866]; TBP (IntAct/CORUM) [PMID 2247058, 7729427, 8663456, 8858156, 8890175, 9045704 and 16 more]; TEX10 (CORUM) [PMID 15960975]; TRRAP (IntAct/CORUM) [PMID 9603525, 10373431, 10591645, 11406595, 12601814, 14681455 and 4 more]; USP22 (IntAct) [PMID 9603525, 10373431, 10591645, 11406595, 14681455, 15115762 and 2 more]; WDR5 (CORUM) [PMID 12453419, 15960975].